GO term: cellular response to electrical stimulus
Species: Gallus gallus
Database: Gene Ontology annotations
Description: Any process that results in a change in state or activity of a cell (in terms of movement, secretion, enzyme production, gene expression, etc.) as a result of an electrical stimulus.
Identifier: GO:0071257
Parent terms: is a response to electrical stimulus; is a cellular response to abiotic stimulus
Aspect: biological process
Evidence codes: IEA electronic annotation; ISS sequence or structural similarity

Genes annotated directly (4):
- REST (RE1 silencing transcription factor): involved in, IEA
- PTEN (phosphatase and tensin homolog): involved in, IEA
- PALM (paralemmin): involved in, IEA; ISS PMID:9813098
- NEUROD2 (neuronal differentiation 2): involved in, IEA
